PMC2395337__F1
Homo sapiens, Harmonizome dataset PFOCR Pathway Figure Associations 2023

5-Fuorouracil drug pathway demonstrating the interaction of multiple gene products (Pathway Figure Optical Character Recognition, )

Study: PMC2395337
Link: https://pfocr.wikipathways.org/figures/PMC2395337__F1.html
Set type: pathway

Genes (19):
DHFR, DPYD, DPYS, DUT, FDXR, FH, FPGS, GGH, MTHFR, NFKB1, NME1, NME2, RRM1, RRM2, TK1, TP53, TYMS, UMPS, UNG
